Set: ESCRT COMPLEX
Species: Homo sapiens
Database: Enrichr library COMPARTMENTS Curated 2025
Set type: proteins located in a subcellular compartment
Resource: https://compartments.jensenlab.org/Search

Genes (27):
CHMP1A, CHMP1B, CHMP2A, CHMP2B, CHMP4B, CHMP4C, CHMP5, CHMP6, CHMP7, HGS, MVB12A, MVB12B, RNF103-CHMP3, SNF8, STAM, STAM2, TSG101, UBAP1, UBAP1L, UEVLD, VPS25, VPS28, VPS36, VPS37A, VPS37B,
VPS37C, VPS37D
